Organism: Homo sapiens
Source: miEAA, GO Annotations indirect mature

microRNAs (105):
- hsa-miR-590-3p
- hsa-miR-520g-3p
- hsa-miR-656-3p
- hsa-miR-6720-5p
- hsa-miR-619-5p
- hsa-miR-4524b-3p
- hsa-miR-4803
- hsa-miR-548ad-5p
- hsa-miR-302c-3p
- hsa-miR-3149
- hsa-miR-4794
- hsa-miR-5589-5p
- hsa-miR-20b-5p
- hsa-miR-7703
- hsa-miR-548b-5p
- hsa-miR-4782-5p
- hsa-miR-193a-5p
- hsa-miR-5193
- hsa-miR-548au-5p
- hsa-miR-106a-5p
- hsa-miR-6741-5p
- hsa-miR-6832-5p
- hsa-miR-18a-3p
- hsa-miR-1206
- hsa-miR-520h
- hsa-miR-520b-3p
- hsa-miR-302b-3p
- hsa-miR-106b-5p
- hsa-miR-548w
- hsa-miR-548aq-5p
- hsa-miR-875-3p
- hsa-miR-548h-5p
- hsa-miR-548y
- hsa-miR-3681-3p
- hsa-miR-559
- hsa-miR-186-3p
- hsa-miR-513a-5p
- hsa-miR-6128
- hsa-miR-373-3p
- hsa-miR-302d-3p
- hsa-miR-29b-2-5p
- hsa-miR-548bb-5p
- hsa-miR-129-5p
- hsa-miR-6823-5p
- hsa-miR-520a-3p
- hsa-miR-302e
- hsa-miR-4524a-3p
- hsa-miR-6742-3p
- hsa-miR-548ar-5p
- hsa-miR-17-5p
- hsa-miR-5089-5p
- hsa-miR-664a-5p
- hsa-miR-27a-3p
- hsa-miR-548c-5p
- hsa-miR-20a-5p
- hsa-miR-4775
- hsa-miR-27b-3p
- hsa-miR-548ap-5p
- hsa-miR-128-3p
- hsa-miR-548ak
- hsa-miR-93-5p
- hsa-miR-548j-5p
- hsa-miR-548a-5p
- hsa-miR-4795-3p
- hsa-miR-548o-5p
- hsa-miR-5007-3p
- hsa-miR-512-3p
- hsa-miR-1234-3p
- hsa-miR-4735-5p
- hsa-miR-766-3p
- hsa-miR-4731-5p
- hsa-miR-6853-3p
- hsa-miR-548ay-5p
- hsa-miR-218-5p
- hsa-miR-5706
- hsa-miR-548ae-5p
- hsa-miR-5701
- hsa-miR-7107-5p
- hsa-miR-216a-3p
- hsa-miR-520c-3p
- hsa-miR-6776-5p
- hsa-miR-548i
- hsa-miR-516b-5p
- hsa-miR-6506-5p
- hsa-miR-661
- hsa-miR-548as-5p
- hsa-miR-6512-3p
- hsa-miR-520e-3p
- hsa-miR-4793-3p
- hsa-miR-520d-3p
- hsa-miR-526b-3p
- hsa-miR-302a-3p
- hsa-miR-4252
- hsa-miR-508-5p
- hsa-miR-1299
- hsa-miR-126-5p
- hsa-miR-548d-5p
- hsa-miR-548am-5p
- hsa-miR-372-3p
- hsa-miR-548n
- hsa-miR-519d-3p
- hsa-miR-150-5p
- hsa-miR-4668-5p
- hsa-miR-411-5p
- hsa-miR-548ab

microRNA set: tRNA C3-cytosine methylation (GO:0106217)
